Organism: Homo sapiens
Source: Enrichr library Cancer Cell Line Encyclopedia
Set type: genes highly expressed in a cancer cell line relative to other lines
Resource: https://portals.broadinstitute.org/ccle/home

Genes (119):
- ZP1 (zona pellucida glycoprotein 1)
- LOC100506684
- ENKUR (enkurin, TRPC channel interacting protein)
- GPC5 (glypican 5)
- PDE10A (phosphodiesterase 10A)
- ANXA10 (annexin A10)
- RBP2 (retinol binding protein 2)
- SNAI1 (snail family transcriptional repressor 1)
- ERC2 (ELKS/RAB6-interacting/CAST family member 2)
- NMRAL2P (NmrA like redox sensor 2, pseudogene)
- DNAH12 (dynein axonemal heavy chain 12)
- MAP4K5 (mitogen-activated protein kinase kinase kinase kinase 5)
- HTRA4 (HtrA serine peptidase 4)
- LOC541472
- VCL (vinculin)
- LOC100505664
- CCN5 (cellular communication network factor 5)
- HOXD4 (homeobox D4)
- SORCS2 (sortilin related VPS10 domain containing receptor 2)
- SLCO2B1 (solute carrier organic anion transporter family member 2B1)
- ADAMTS12 (ADAM metallopeptidase with thrombospondin type 1 motif 12)
- NECAB2 (N-terminal EF-hand calcium binding protein 2)
- CUL5 (cullin 5)
- UGT1A8 (UDP glucuronosyltransferase family 1 member A8)
- CP (ceruloplasmin)
- WFDC3 (WAP four-disulfide core domain 3)
- NPTXR (neuronal pentraxin receptor)
- SLC6A6 (solute carrier family 6 member 6)
- TNPO1 (transportin 1)
- PPME1 (protein phosphatase methylesterase 1)
- CABYR (calcium binding tyrosine phosphorylation regulated)
- CCR1 (C-C motif chemokine receptor 1)
- CORO6 (coronin 6)
- LOC100506245
- ZNF385D (zinc finger protein 385D)
- NSUN3 (NOP2/Sun RNA methyltransferase 3)
- MOCS1 (molybdenum cofactor synthesis 1)
- UBE2U (ubiquitin conjugating enzyme E2 U)
- LRP1B (LDL receptor related protein 1B)
- L1CAM (L1 cell adhesion molecule)
- GPATCH2L (G-patch domain containing 2 like)
- HHIPL2 (HHIP like 2)
- DISP1 (dispatched RND transporter family member 1)
- NLRP1 (NLR family pyrin domain containing 1)
- LOC201651
- LOC401052
- COL4A3 (collagen type IV alpha 3 chain)
- SLC22A2 (solute carrier family 22 member 2)
- SPAG4 (sperm associated antigen 4)
- PIK3C2G (phosphatidylinositol-4-phosphate 3-kinase catalytic subunit type 2 gamma)
- NRG1 (neuregulin 1)
- LOC100506731
- LOC100286844
- F2RL2 (coagulation factor II thrombin receptor like 2)
- C1RL (complement C1r subcomponent like)
- ITGB3 (integrin subunit beta 3)
- PDE3A (phosphodiesterase 3A)
- LOC100292680
- NSAP11
- DAW1 (dynein assembly factor with WD repeats 1)
- USP40 (ubiquitin specific peptidase 40)
- C4BPB (complement component 4 binding protein beta)
- PGD (phosphogluconate dehydrogenase)
- LOC100128126
- ATP13A5 (ATPase 13A5)
- SMOC1 (SPARC related modular calcium binding 1)
- SERPINB4 (serpin family B member 4)
- SAMD5 (sterile alpha motif domain containing 5)
- NTNG1 (netrin G1)
- RASL10B (RAS like family 10 member B)
- NAALAD2 (N-acetylated alpha-linked acidic dipeptidase 2)
- NDNF (neuron derived neurotrophic factor)
- SLC47A2 (solute carrier family 47 member 2)
- DDX10 (DEAD-box helicase 10)
- SSTR1 (somatostatin receptor 1)
- SST (somatostatin)
- RARB (retinoic acid receptor beta)
- P4HA3 (prolyl 4-hydroxylase subunit alpha 3)
- NDST4 (N-deacetylase and N-sulfotransferase 4)
- DYNC1H1 (dynein cytoplasmic 1 heavy chain 1)
- P2RY6 (pyrimidinergic receptor P2Y6)
- LSAMP-AS1 (LSAMP antisense RNA 1)
- FDX1 (ferredoxin 1)
- COL4A4 (collagen type IV alpha 4 chain)
- INHA (inhibin subunit alpha)
- CDK5RAP2 (CDK5 regulatory subunit associated protein 2)
- HPD (4-hydroxyphenylpyruvate dioxygenase)
- CDH18 (cadherin 18)
- C1S (complement C1s)
- COL24A1 (collagen type XXIV alpha 1 chain)
- RIMS4 (regulating synaptic membrane exocytosis 4)
- DIO2 (iodothyronine deiodinase 2)
- CCDC7 (coiled-coil domain containing 7)
- FBXO2 (F-box protein 2)
- LOC100506718
- ABHD4 (abhydrolase domain containing 4, N-acyl phospholipase B)
- LOC100506226
- RNF213 (ring finger protein 213)
- TSKU (tsukushi, small leucine rich proteoglycan)
- CCDC146 (coiled-coil domain containing 146)
- CCL26 (C-C motif chemokine ligand 26)
- TNIP3 (TNFAIP3 interacting protein 3)
- TNFRSF9 (TNF receptor superfamily member 9)
- CILP (cartilage intermediate layer protein)
- PAAF1 (proteasomal ATPase associated factor 1)
- AGTR1 (angiotensin II receptor type 1)
- SEMA3E (semaphorin 3E)
- XK (X-linked Kx blood group antigen, Kell and VPS13A binding protein)
- CYP39A1 (cytochrome P450 family 39 subfamily A member 1)
- MMP25 (matrix metallopeptidase 25)
- SPARCL1 (SPARC like 1)
- ZMAT4 (zinc finger matrin-type 4)
- CA9 (carbonic anhydrase 9)
- DRC11 (dynein regulatory complex subunit 11)
- C1R (complement C1r)
- UNKL (unk like zinc finger)
- MSR1 (macrophage scavenger receptor 1)
- HTR2B (5-hydroxytryptamine receptor 2B)
- GSDMC (gasdermin C)

Gene list: JHOM1 OVARY
